Organism: Homo sapiens
Source: DSigDB
Evidence: approved drug, ChEMBL activity

Targets (1):
- VDR (vitamin D receptor): Potency 35481.3 nM

Compound: DESERPIDINE
